Organism: Xenopus tropicalis
Source: Gene Ontology annotations
Aspect: cellular component
Evidence codes: IBA biological aspect of ancestor; IEA electronic annotation; ISS sequence or structural similarity

Genes annotated directly (5):
- zfyve19 (zinc finger FYVE domain containing 19): is active in, IBA
- rhoa (ras homolog family member A): is active in, IBA
- racgap1.2 (Rac GTPase activating protein 1 gene2): is active in, IBA
- mastl (microtubule associated serine/threonine kinase like): located in, ISS
- rab11fip4 (RAB11 family interacting protein 4 (class II)): located in, ISS; IEA | is active in, IBA

Genes annotated directly: located in, IEA (20):
septin5, itgb1, arf6.2, rab21, plcd1, ppp1cc, plcd3, ppp1ca, nde1, hmcn1, pstpip1, septin7, pkn2, kif23, arf6, septin4, pkn3, septin2, cep55, fsd1

Genes annotated directly: located in, IEA | is active in, IBA (4):
- rab11fip3 (RAB11 family interacting protein 3 (class II))
- racgap1 (Rac GTPase activating protein 1)
- rab11fip4l (RAB11 family interacting protein 4 (class II) like)
- stambp (STAM binding protein)

GO term: cleavage furrow
The cleavage furrow is a plasma membrane invagination at the cell division site. The cleavage furrow begins as a shallow groove and eventually deepens to divide the cytoplasm.
Identifier: GO:0032154
Parent terms: is a plasma membrane region; part of cell division site
